# AT1G71450 binding targets (part 1 of 2)

Organism: Arabidopsis thaliana
Source: Plant Cistrome DAP-seq (O'Malley et al. 2016)
Assay: DAP-seq on native, methylated leaf genomic DNA
Peaks: 14277
Target rule: peak summit from 1,000 bp upstream to 200 bp downstream of the gene start

Genes with a peak near their start (5093):
2-Cys Prx B, 3BETAHSD/D2, 3xHMG-box1, 3xHMG-box2, 4CL8, 5PTASE11, 5PTase12, AAE14, AAE7, AAO3, AAP1, AAP8, AAT, ABA2, ABAP1, ABC1, ABCB1, ABCB12, ABCB16, ABCB20, ABCB21, ABCB28, ABCB29, ABCB9, ABCC7,
ABCG12, ABCG15, ABCG19, ABCG21, ABCG31, ABCG32, ABCG34, ABCG41, ABCG5, ABCI1, ABCI11, ABCI15, ABCI16, ABCI17, ABCI18, ABCI19, ABCI21, ABI4, ABI5, ABO5, ABR1, ACA7, ACBP3, ACBP4, ACBP5,
ACD1-LIKE, ACI1, ACO1, ACR11, ACR7, ACR9, ACS10, ACS8, ACT11, ACX2, ACX4, ADA2A, ADG1, ADK1, ADR1-L1, ADR1-L2, ADS2, ADSS, ADT1, ADT2, AFH1, AFP2, AGC1.7, AGD6, AGF1,
AGL103, AGL14, AGL23, AGL26, AGL30, AGL38, AGL58, AGL67, AGL75, AGL93, AGL96, AGL98, AGL99, AGO2, AGO3, AGO5, AGP16, AGP17, AGP18, AGP20, AGP23, AGP5, AGP7, AGT2, AGY1,
AHG1, AHG2, AHP5, AIG2L, AIRP2, AK-LYS1, AKN2, AKR2, AKR4C11, AKRP, ALA2, AlaAT1, ALC, ALE2, ALF4, ALG12, ALG3, ALKBH2, ALMT9, ALPHA-VPE, ALS3, AMK2, AMP1, AMR1, AMT1;1,
AMT1;2, AMT1;3, ANN5, ANT1, AOR, AOX1A, AP4.3A, APC1, APC4, APC7, APE1, APEM9, APG10, APG8A, APK4, APL, APO4, APPR6, APRL4, APS2, APTX, APX6, ARA-2, ARA1, ARC5,
ARC6, ARCK1, ARF1, ARF10, ARF17, ARF18, ARF6, ARI2, ARI8, ARIA, ARL1, ARLA1C, ARO3, ARP6, ARR3, ARR6, ARR7, ASA2, ASF1B, ASG3, ASHR2, ASIL2, ASN1, ASP1, ASP3,
ASPGA1, AT-HF, AT-IE, At17.1, AT1G01230, AT1G01250, AT1G01305, AT1G01310, AT1G01350, AT1G01390, AT1G01440, AT1G01448, AT1G01453, AT1G01471, AT1G01570, AT1G01810, AT1G01870, AT1G01910, AT1G01920, AT1G01930, AT1G01940, AT1G01970, AT1G01990, AT1G02060, AT1G02070,
AT1G02150, AT1G02160, AT1G02305, AT1G02330, AT1G02350, AT1G02370, AT1G02380, AT1G02405, AT1G02410, AT1G02540, AT1G02550, AT1G02710, AT1G02740, AT1G02750, AT1G02813, AT1G02890, AT1G02960, AT1G02965, AT1G03020, AT1G03022, AT1G03150, AT1G03280, AT1G03350, AT1G03520, AT1G03540,
AT1G03560, AT1G03810, AT1G03910, AT1G04140, AT1G04200, AT1G04230, AT1G04330, AT1G04390, AT1G04430, AT1G04445, AT1G04560, AT1G04670, AT1G04684, AT1G04770, AT1G04778, AT1G04810, AT1G04910, AT1G04930, AT1G04945, AT1G05080, AT1G05136, AT1G05270, AT1G05380, AT1G05562, AT1G05740,
AT1G05770, AT1G05780, AT1G05805, AT1G05860, AT1G05960, AT1G05980, AT1G06002, AT1G06010, AT1G06020, AT1G06030, AT1G06148, AT1G06330, AT1G06340, AT1G06380, AT1G06640, AT1G06650, AT1G06720, AT1G06730, AT1G06840, AT1G06880, AT1G06960, AT1G07020, AT1G07030, AT1G07070, AT1G07128,
AT1G07170, AT1G07310, AT1G07500, AT1G07795, AT1G07840, AT1G07870, AT1G07901, AT1G08165, AT1G08170, AT1G08210, AT1G08270, AT1G08280, AT1G08390, AT1G08710, AT1G08760, AT1G08845, AT1G08870, AT1G08890, AT1G09010, AT1G09157, AT1G09280, AT1G09390, AT1G09483, AT1G09575, AT1G09580,
AT1G09640, AT1G09730, AT1G09750, AT1G09870, AT1G10090, AT1G10180, AT1G10310, AT1G10400, AT1G10690, AT1G10747, AT1G10770, AT1G10865, AT1G10980, AT1G11125, AT1G11220, AT1G11230, AT1G11240, AT1G11380, AT1G11540, AT1G11550, AT1G11560, AT1G11572, AT1G11630, AT1G11640, AT1G11710,
AT1G11740, AT1G11785, AT1G11850, AT1G11930, AT1G11940, AT1G12030, AT1G12064, AT1G12130, AT1G12150, AT1G12160, AT1G12230, AT1G12440, AT1G12470, AT1G12500, AT1G12630, AT1G12870, AT1G13350, AT1G13370, AT1G13380, AT1G13390, AT1G13460, AT1G13610, AT1G13780, AT1G13820, AT1G13910,
AT1G13930, AT1G14205, AT1G14225, AT1G14345, AT1G14450, AT1G14470, AT1G14590, AT1G14670, AT1G14680, AT1G14686, AT1G14770, AT1G14780, AT1G14930, AT1G14940, AT1G14970, AT1G15140, AT1G15150, AT1G15165, AT1G15170, AT1G15230, AT1G15240, AT1G15400, AT1G15530, AT1G15540, AT1G15590,
AT1G15710, AT1G15772, AT1G15800, AT1G15810, AT1G15825, AT1G15830, AT1G15860, AT1G15900, AT1G15930, AT1G15970, AT1G16025, AT1G16040, AT1G16080, AT1G16220, AT1G16290, AT1G16310, AT1G16430, AT1G16445, AT1G16480, AT1G16489, AT1G16520, AT1G16650, AT1G16680, AT1G16740, AT1G16800,
AT1G16840, AT1G16850, AT1G17090, AT1G17150, AT1G17270, AT1G17330, AT1G17340, AT1G17350, AT1G17620, AT1G17850, AT1G17860, AT1G18210, AT1G18270, AT1G18280, AT1G18415, AT1G18430, AT1G18440, AT1G18486, AT1G18490, AT1G18560, AT1G18680, AT1G19020, AT1G19025, AT1G19110, AT1G19140,
AT1G19190, AT1G19200, AT1G19230, AT1G19240, AT1G19290, AT1G19490, AT1G19680, AT1G19740, AT1G19960, AT1G19970, AT1G19980, AT1G20100, AT1G20110, AT1G20290, AT1G20370, AT1G20480, AT1G20490, AT1G20530, AT1G20580, AT1G20691, AT1G20810, AT1G20910, AT1G21010, AT1G21160, AT1G21326,
AT1G21327, AT1G21350, AT1G21500, AT1G21540, AT1G21670, AT1G21680, AT1G21770, AT1G21780, AT1G21790, AT1G22065, AT1G22410, AT1G22420, AT1G22470, AT1G22550, AT1G22700, AT1G22830, AT1G22890, AT1G23037, AT1G23074, AT1G23100, AT1G23180, AT1G23201, AT1G23220, AT1G23270, AT1G23300,
AT1G23390, AT1G23410, AT1G23560, AT1G23600, AT1G23660, AT1G23750, AT1G23935, AT1G23950, AT1G24290, AT1G24310, AT1G24350, AT1G24510, AT1G24600, AT1G24610, AT1G24620, AT1G25275, AT1G25300, AT1G25320, AT1G25360, AT1G25400, AT1G25682, AT1G26100, AT1G26160, AT1G26270, AT1G26490,
AT1G26500, AT1G26640, AT1G26650, AT1G26660, AT1G27000, AT1G27050, AT1G27060, AT1G27090, AT1G27120, AT1G27135, AT1G27150, AT1G27210, AT1G27400, AT1G27470, AT1G27480, AT1G27590, AT1G27640, AT1G27710, AT1G27880, AT1G27890, AT1G27990, AT1G28140, AT1G28530, AT1G28540, AT1G28570,
AT1G28580, AT1G28610, AT1G28650, AT1G28660, AT1G28680, AT1G28685, AT1G29030, AT1G29041, AT1G29250, AT1G29290, AT1G29470, AT1G29530, AT1G29540, AT1G29640, AT1G29720, AT1G29760, AT1G30130, AT1G30250, AT1G30475, AT1G30730, AT1G30795, AT1G30800, AT1G31150, AT1G31220, AT1G31240,
AT1G31410, AT1G31720, AT1G31760, AT1G31790, AT1G31870, AT1G32172, AT1G32220, AT1G32290, AT1G32420, AT1G32530, AT1G32920, AT1G32928, AT1G32950, AT1G33100, AT1G33110, AT1G33170, AT1G33250, AT1G33265, AT1G33290, AT1G33330, AT1G33350, AT1G33415, AT1G33600, AT1G33709, AT1G34020,
AT1G34150, AT1G34315, AT1G34580, AT1G34630, AT1G35420, AT1G35430, AT1G36050, AT1G36070, AT1G36095, AT1G36150, AT1G42480, AT1G43245, AT1G43580, AT1G43666, AT1G44085, AT1G44125, AT1G44414, AT1G44542, AT1G44740, AT1G44770, AT1G44780, AT1G44920, AT1G44960, AT1G45110, AT1G45207,
AT1G47271, AT1G47310, AT1G47497, AT1G47530, AT1G47655, AT1G48200, AT1G48210, AT1G48450, AT1G48550, AT1G48560, AT1G48570, AT1G48580, AT1G48590, AT1G48690, AT1G48698, AT1G48750, AT1G48980, AT1G49140, AT1G49150, AT1G49170, AT1G49250, AT1G49280, AT1G49380, AT1G49390, AT1G49475,
AT1G49610, AT1G49790, AT1G50040, AT1G50120, AT1G50270, AT1G50290, AT1G50450, AT1G50510, AT1G50890, AT1G50910, AT1G50920, AT1G50980, AT1G51090, AT1G51130, AT1G51310, AT1G51370, AT1G51405, AT1G51410, AT1G51550, AT1G51570, AT1G51580, AT1G51720, AT1G52220, AT1G52270, AT1G52320,
AT1G52325, AT1G52330, AT1G52342, AT1G52510, AT1G52620, AT1G52630, AT1G52750, AT1G52825, AT1G52860, AT1G53010, AT1G53080, AT1G53200, AT1G53210, AT1G53250, AT1G53325, AT1G53330, AT1G53542, AT1G53560, AT1G53633, AT1G53640, AT1G53760, AT1G53770, AT1G53780, AT1G53785, AT1G53935,
AT1G54050, AT1G54290, AT1G54300, AT1G54310, AT1G54420, AT1G54520, AT1G54670, AT1G54700, AT1G54890, AT1G54930, AT1G55000, AT1G55030, AT1G55040, AT1G55152, AT1G55160, AT1G55265, AT1G55365, AT1G55546, AT1G55625, AT1G55630, AT1G55880, AT1G55890, AT1G55930, AT1G55950, AT1G56080,
AT1G56085, AT1G56090, AT1G56140, AT1G56180, AT1G56540, AT1G56700, AT1G58170, AT1G58235, AT1G59550, AT1G59660, AT1G59833, AT1G59850, AT1G59860, AT1G59910, AT1G59960, AT1G59970, AT1G60080, AT1G60200, AT1G60230, AT1G60380, AT1G60420, AT1G60505, AT1G60525, AT1G60545, AT1G60750,
AT1G60840, AT1G61390, AT1G61575, AT1G61590, AT1G61620, AT1G61770, AT1G61850, AT1G61920, AT1G62085, AT1G62301, AT1G62330, AT1G62333, AT1G62422, AT1G62490, AT1G62730, AT1G62790, AT1G62820, AT1G62880, AT1G62970, AT1G63280, AT1G63300, AT1G63310, AT1G63420, AT1G63820, AT1G63830,
AT1G63850, AT1G63980, AT1G64140, AT1G64142, AT1G64210, AT1G64260, AT1G64450, AT1G64490, AT1G64500, AT1G64618, AT1G64620, AT1G65020, AT1G65030, AT1G65070, AT1G65080, AT1G65230, AT1G65240, AT1G65830, AT1G65950, AT1G66130, AT1G66235, AT1G66420, AT1G66430, AT1G66540, AT1G66800,
AT1G66820, AT1G66870, AT1G66890, AT1G67280, AT1G67360, AT1G67785, AT1G67792, AT1G67920, AT1G68070, AT1G68080, AT1G68200, AT1G68220, AT1G68270, AT1G68340, AT1G68360, AT1G68500, AT1G68568, AT1G68570, AT1G68710, AT1G68770, AT1G69050, AT1G69070, AT1G69080, AT1G69460, AT1G69470,
AT1G69485, AT1G69520, AT1G69587, AT1G69800, AT1G69900, AT1G70150, AT1G70220, AT1G70450, AT1G70620, AT1G70640, AT1G70650, AT1G70990, AT1G71180, AT1G71280, AT1G71290, AT1G71350, AT1G71370, AT1G71410, AT1G71420, AT1G71430, AT1G71490, AT1G71530, AT1G71690, AT1G71730, AT1G71740,
AT1G71760, AT1G71850, AT1G71865, AT1G71900, AT1G71950, AT1G72070, AT1G72080, AT1G72090, AT1G72100, AT1G72110, AT1G72120, AT1G72160, AT1G72170, AT1G72175, AT1G72240, AT1G72270, AT1G72340, AT1G72500, AT1G72530, AT1G72810, AT1G73020, AT1G73050, AT1G73110, AT1G73180, AT1G73320,
AT1G73530, AT1G73550, AT1G73560, AT1G73570, AT1G73655, AT1G73750, AT1G73875, AT1G73885, AT1G73940, AT1G73970, AT1G74060, AT1G74150, AT1G74240, AT1G74330, AT1G74370, AT1G74390, AT1G74400, AT1G74410, AT1G74545, AT1G74730, AT1G74929, AT1G75000, AT1G75090, AT1G75200, AT1G75210,
AT1G75335, AT1G75340, AT1G75460, AT1G75590, AT1G75670, AT1G75710, AT1G75810, AT1G75860, AT1G75870, AT1G76020, AT1G76110, AT1G76170, AT1G76185, AT1G76200, AT1G76270, AT1G76380, AT1G76510, AT1G76590, AT1G76740, AT1G76880, AT1G76960, AT1G76965, AT1G76970, AT1G77010, AT1G77122,
AT1G77170, AT1G77250, AT1G77260, AT1G77270, AT1G77280, AT1G77340, AT1G77350, AT1G77370, AT1G77405, AT1G77420, AT1G77480, AT1G77550, AT1G77570, AT1G77600, AT1G77620, AT1G77680, AT1G77750, AT1G77780, AT1G77830, AT1G77840, AT1G77880, AT1G77940, AT1G77992, AT1G78010, AT1G78040,
AT1G78070, AT1G78265, AT1G78280, AT1G78400, AT1G78480, AT1G78560, AT1G78620, AT1G78760, AT1G78780, AT1G78910, AT1G78990, AT1G78995, AT1G79030, AT1G79070, AT1G79075, AT1G79260, AT1G79290, AT1G79300, AT1G79420, AT1G79520, AT1G79540, AT1G79600, AT1G79620, AT1G79660, AT1G79870,
AT1G79915, AT1G80060, AT1G80130, AT1G80230, AT1G80245, AT1G80380, AT1G80470, AT1G80530, AT1G80540, AT1G80550, AT1G80555, AT1G80720, AT1G80750, AT1G80780, AT1G80930, AT1G80940, AT1G80960, AT2G01010, AT2G01023, AT2G01060, AT2G01220, AT2G01410, AT2G01422, AT2G01440, AT2G01480,
AT2G01554, AT2G01580, AT2G01680, AT2G01720, AT2G01740, AT2G01755, AT2G01810, AT2G01920, AT2G01990, AT2G02061, AT2G02370, AT2G02400, AT2G02410, AT2G02730, AT2G02780, AT2G03140, AT2G03230, AT2G03250, AT2G03370, AT2G03380, AT2G03565, AT2G03690, AT2G03740, AT2G04080, AT2G04090,
AT2G04100, AT2G04230, AT2G04235, AT2G04280, AT2G04390, AT2G04540, AT2G04790, AT2G04900, AT2G05260, AT2G05500, AT2G05510, AT2G05590, AT2G05632, AT2G05760, AT2G05765, AT2G05812, AT2G05830, AT2G05995, AT2G06000, AT2G07687, AT2G07746, AT2G10602, AT2G10950, AT2G11005, AT2G11462,
AT2G13422, AT2G13440, AT2G13960, AT2G14045, AT2G14255, AT2G14760, AT2G14846, AT2G14860, AT2G14870, AT2G15270, AT2G15320, AT2G15345, AT2G15440, AT2G15580, AT2G15630, AT2G15695, AT2G15830, AT2G15980, AT2G16510, AT2G16595, AT2G16660, AT2G16750, AT2G16760, AT2G16790, AT2G16800,
AT2G16890, AT2G16990, AT2G17020, AT2G17030, AT2G17280, AT2G17350, AT2G17360, AT2G17442, AT2G17660, AT2G17670, AT2G17705, AT2G17710, AT2G17845, AT2G17850, AT2G17860, AT2G17930, AT2G17940, AT2G18190, AT2G18193, AT2G18400, AT2G18410, AT2G18520, AT2G18620, AT2G18750, AT2G18900,
AT2G19310, AT2G19410, AT2G19460, AT2G19572, AT2G19630, AT2G19850, AT2G20060, AT2G20250, AT2G20330, AT2G20360, AT2G20495, AT2G20625, AT2G20635, AT2G20723, AT2G20780, AT2G20784, AT2G20830, AT2G20835, AT2G20920, AT2G20940, AT2G21030, AT2G21040, AT2G21045, AT2G21130, AT2G21180,
AT2G21187, AT2G21190, AT2G21237, AT2G21290, AT2G21385, AT2G21440, AT2G21480, AT2G21520, AT2G21690, AT2G21700, AT2G21780, AT2G21930, AT2G21960, AT2G22070, AT2G22270, AT2G22280, AT2G22420, AT2G22530, AT2G22600, AT2G22820, AT2G22821, AT2G22900, AT2G23060, AT2G23070, AT2G23100,
AT2G23110, AT2G23118, AT2G23120, AT2G23348, AT2G23390, AT2G23672, AT2G23840, AT2G23985, AT2G24060, AT2G24300, AT2G24310, AT2G24410, AT2G24545, AT2G24560, AT2G24580, AT2G24615, AT2G24945, AT2G25130, AT2G25200, AT2G25250, AT2G25460, AT2G25520, AT2G25530, AT2G25610, AT2G25697,
AT2G25735, AT2G25737, AT2G25760, AT2G25800, AT2G25964, AT2G26050, AT2G26135, AT2G26390, AT2G26511, AT2G26692, AT2G26720, AT2G26810, AT2G26840, AT2G27090, AT2G27290, AT2G27310, AT2G27360, AT2G27390, AT2G27480, AT2G27505, AT2G27750, AT2G27830, AT2G28010, AT2G28360, AT2G28370,
AT2G28400, AT2G28430, AT2G28440, AT2G28450, AT2G28460, AT2G28600, AT2G28780, AT2G28790, AT2G28920, AT2G29520, AT2G29620, AT2G29670, AT2G29679, AT2G29770, AT2G29810, AT2G30150, AT2G30300, AT2G30320, AT2G30505, AT2G30560, AT2G30680, AT2G30780, AT2G31018, AT2G31140, AT2G31218,
AT2G31220, AT2G31410, AT2G31560, AT2G31902, AT2G31920, AT2G31940, AT2G31990, AT2G32040, AT2G32070, AT2G32170, AT2G32220, AT2G32340, AT2G32415, AT2G32600, AT2G32820, AT2G33000, AT2G33006, AT2G33051, AT2G33180, AT2G33400, AT2G33410, AT2G33435, AT2G33550, AT2G33630, AT2G33640,
AT2G33655, AT2G33690, AT2G33705, AT2G33845, AT2G33847, AT2G33855, AT2G34050, AT2G34060, AT2G34100, AT2G34224, AT2G34230, AT2G34300, AT2G34360, AT2G34370, AT2G34380, AT2G34530, AT2G34580, AT2G34585, AT2G34700, AT2G34810, AT2G34910, AT2G34970, AT2G34990, AT2G35080, AT2G35410,
AT2G35450, AT2G35460, AT2G35470, AT2G35480, AT2G35540, AT2G35605, AT2G35615, AT2G35730, AT2G35765, AT2G35840, AT2G35880, AT2G35900, AT2G35920, AT2G35945, AT2G36030, AT2G36090, AT2G36130, AT2G36260, AT2G36300, AT2G36320, AT2G36570, AT2G36580, AT2G36630, AT2G36632, AT2G36695,
AT2G36885, AT2G36895, AT2G36950, AT2G37020, AT2G37120, AT2G37190, AT2G37195, AT2G37200, AT2G37310, AT2G37320, AT2G37362, AT2G37555, AT2G37580, AT2G37585, AT2G37870, AT2G37890, AT2G37980, AT2G37990, AT2G38010, AT2G38025, AT2G38030, AT2G38100, AT2G38330, AT2G38365, AT2G38430,
AT2G38480, AT2G38590, AT2G38660, AT2G38690, AT2G38695, AT2G38730, AT2G38780, AT2G38870, AT2G39020, AT2G39100, AT2G39240, AT2G39280, AT2G39360, AT2G39415, AT2G39420, AT2G39520, AT2G39530, AT2G39630, AT2G39670, AT2G39710, AT2G39805, AT2G40050, AT2G40130, AT2G40200, AT2G40233,
AT2G40270, AT2G40280, AT2G40400, AT2G40600, AT2G40760, AT2G40765, AT2G40770, AT2G40780, AT2G40935, AT2G41120, AT2G41130, AT2G41160, AT2G41178, AT2G41225, AT2G41231, AT2G41312, AT2G41342, AT2G41400, AT2G41470, AT2G41600, AT2G41610, AT2G41760, AT2G41770, AT2G41780, AT2G41870,
AT2G41905, AT2G41980, AT2G42080, AT2G42150, AT2G42170, AT2G42247, AT2G42270, AT2G42290, AT2G42300, AT2G42310, AT2G42320, AT2G42425, AT2G42450, AT2G42480, AT2G42485, AT2G42520, AT2G42550, AT2G42650, AT2G42670, AT2G42770, AT2G42780, AT2G42920, AT2G42955, AT2G43030, AT2G43140,
AT2G43160, AT2G43210, AT2G43235, AT2G43300, AT2G43460, AT2G43490, AT2G43550, AT2G43580, AT2G43760, AT2G43770, AT2G43780, AT2G43850, AT2G43930, AT2G43990, AT2G44040, AT2G44060, AT2G44255, AT2G44290, AT2G44340, AT2G44370, AT2G44630, AT2G44640, AT2G44660, AT2G44700, AT2G44730,
AT2G44735, AT2G45161, AT2G45315, AT2G45340, AT2G45434, AT2G45460, AT2G45540, AT2G45590, AT2G45620, AT2G45700, AT2G45710, AT2G45730, AT2G45780, AT2G45820, AT2G45860, AT2G45910, AT2G45930, AT2G45940, AT2G46120, AT2G46200, AT2G46290, AT2G46308, AT2G46490, AT2G46520, AT2G46535,
AT2G46580, AT2G46630, AT2G46900, AT2G46915, AT2G46930, AT2G47020, AT2G47330, AT2G47340, AT2G47370, AT2G47380, AT2G47390, AT2G47530, AT2G47550, AT2G47610, AT2G47680, AT2G47690, AT2G47710, AT2G47720, AT2G47830, AT2G47844, AT2G47850, AT2G47960, AT2G47970, AT2G48000, AT2G48030,
AT2G48075, AT2G48080, AT2G48130, AT3G01060, AT3G01085, AT3G01142, AT3G01210, AT3G01325, AT3G01360, AT3G01430, AT3G01490, AT3G01520, AT3G01560, AT3G01572, AT3G01620, AT3G01630, AT3G01705, AT3G01720, AT3G01760, AT3G01810, AT3G01820, AT3G01830, AT3G01850, AT3G01860, AT3G01920,
AT3G01930, AT3G01940, AT3G01950, AT3G02010, AT3G02030, AT3G02080, AT3G02250, AT3G02290, AT3G02420, AT3G02430, AT3G02590, AT3G02640, AT3G02645, AT3G02650, AT3G02700, AT3G02710, AT3G02740, AT3G02750, AT3G02760, AT3G02900, AT3G02930, AT3G02960, AT3G03070, AT3G03080, AT3G03100,
AT3G03150, AT3G03160, AT3G03180, AT3G03270, AT3G03280, AT3G03290, AT3G03320, AT3G03330, AT3G03370, AT3G03405, AT3G03410, AT3G03420, AT3G03440, AT3G03610, AT3G03847, AT3G03852, AT3G03890, AT3G03920, AT3G03980, AT3G03990, AT3G04040, AT3G04160, AT3G04270, AT3G04350, AT3G04490,
AT3G04525, AT3G04600, AT3G04650, AT3G04732, AT3G04780, AT3G04890, AT3G04970, AT3G05110, AT3G05130, AT3G05250, AT3G05300, AT3G05470, AT3G05540, AT3G05545, AT3G05570, AT3G05620, AT3G05670, AT3G05725, AT3G05905, AT3G05937, AT3G05980, AT3G05990, AT3G06035, AT3G06040, AT3G06142,
AT3G06145, AT3G06150, AT3G06160, AT3G06170, AT3G06180, AT3G06320, AT3G06390, AT3G06440, AT3G06470, AT3G06520, AT3G06545, AT3G06690, AT3G06710, AT3G06770, AT3G06778, AT3G06890, AT3G06895, AT3G06962, AT3G06970, AT3G06980, AT3G07025, AT3G07115, AT3G07120, AT3G07250, AT3G07300,
AT3G07340, AT3G07440, AT3G07470, AT3G07480, AT3G07565, AT3G07620, AT3G07750, AT3G07790, AT3G07830, AT3G07850, AT3G07860, AT3G07870, AT3G07910, AT3G08030, AT3G08530, AT3G08630, AT3G08636, AT3G08640, AT3G08670, AT3G08810, AT3G08820, AT3G08880, AT3G08910, AT3G08920, AT3G08930,
AT3G09030, AT3G09060, AT3G09190, AT3G09250, AT3G09280, AT3G09310, AT3G09360, AT3G09410, AT3G09430, AT3G09440, AT3G09505, AT3G09540, AT3G09550, AT3G09570, AT3G09580, AT3G09585, AT3G09590, AT3G09630, AT3G09750, AT3G09860, AT3G09870, AT3G09890, AT3G09980, AT3G10030, AT3G10060,
AT3G10180, AT3G10190, AT3G10439, AT3G10440, AT3G10526, AT3G10530, AT3G10680, AT3G10810, AT3G10930, AT3G10986, AT3G11120, AT3G11325, AT3G11405, AT3G11560, AT3G11591, AT3G11780, AT3G11800, AT3G11930, AT3G11950, AT3G11960, AT3G12260, AT3G12290, AT3G12340, AT3G12345, AT3G12350,
AT3G12420, AT3G12440, AT3G12460, AT3G12470, AT3G12502, AT3G13140, AT3G13175, AT3G13225, AT3G13227, AT3G13240, AT3G13277, AT3G13280, AT3G13335, AT3G13500, AT3G13580, AT3G13594, AT3G13686, AT3G13700, AT3G13740, AT3G13780, AT3G13800, AT3G13840, AT3G13845, AT3G13880, AT3G13882,
AT3G13910, AT3G14060, AT3G14120, AT3G14172, AT3G14390, AT3G14430, AT3G14431, AT3G14480, AT3G14820, AT3G14870, AT3G14880, AT3G14890, AT3G14920, AT3G15055, AT3G15160, AT3G15180, AT3G15200, AT3G15240, AT3G15251, AT3G15280, AT3G15290, AT3G15440, AT3G15480, AT3G15520, AT3G15710,
AT3G15780, AT3G15830, AT3G15920, AT3G15930, AT3G16010, AT3G16200, AT3G16300, AT3G16350, AT3G16710, AT3G16990, AT3G17020, AT3G17080, AT3G17130, AT3G17160, AT3G17350, AT3G17400, AT3G17430, AT3G17460, AT3G17640, AT3G17675, AT3G17712, AT3G17720, AT3G17770, AT3G17780, AT3G17920,
AT3G18150, AT3G18190, AT3G18210, AT3G18215, AT3G18230, AT3G18250, AT3G18280, AT3G18282, AT3G18310, AT3G18360, AT3G18362, AT3G18410, AT3G18535, AT3G18570, AT3G18670, AT3G18680, AT3G18870, AT3G18880, AT3G18952, AT3G19274, AT3G19340, AT3G19370, AT3G19470, AT3G19500, AT3G19508,
AT3G19520, AT3G19630, AT3G19740, AT3G19880, AT3G19920, AT3G19990, AT3G20360, AT3G20390, AT3G20430, AT3G21215, AT3G21360, AT3G21660, AT3G21690, AT3G21755, AT3G21781, AT3G21790, AT3G21805, AT3G21900, AT3G22070, AT3G22121, AT3G22180, AT3G22230, AT3G22421, AT3G22510, AT3G22920,
AT3G22980, AT3G23090, AT3G23300, AT3G23450, AT3G23460, AT3G23600, AT3G23660, AT3G23750, AT3G23760, AT3G23770, AT3G23840, AT3G23940, AT3G24068, AT3G24150, AT3G24190, AT3G24200, AT3G24480, AT3G24506, AT3G24508, AT3G24530, AT3G24570, AT3G24580, AT3G24600, AT3G24670, AT3G24710,
AT3G24780, AT3G24840, AT3G24850, AT3G24860, AT3G25011, AT3G25013, AT3G25060, AT3G25150, AT3G25210, AT3G25573, AT3G25577, AT3G25580, AT3G25715, AT3G25716, AT3G25805, AT3G25840, AT3G25855, AT3G25880, AT3G26110, AT3G26115, AT3G26130, AT3G26470, AT3G26490, AT3G26510, AT3G26580,
AT3G26590, AT3G26610, AT3G26700, AT3G26720, AT3G26730, AT3G26782, AT3G26930, AT3G26950, AT3G27025, AT3G27110, AT3G27120, AT3G27130, AT3G27180, AT3G27330, AT3G27340, AT3G27416, AT3G27420, AT3G27610, AT3G27630, AT3G27640, AT3G27680, AT3G28140, AT3G28330, AT3G28430, AT3G28695,
AT3G28700, AT3G28950, AT3G28980, AT3G29060, AT3G29240, AT3G29300, AT3G29305, AT3G29310, AT3G29330, AT3G29644, AT3G30460, AT3G30841, AT3G32036, AT3G32896, AT3G32905, AT3G41761, AT3G41762, AT3G41768, AT3G42148, AT3G42150, AT3G42660, AT3G43220, AT3G43250, AT3G43580, AT3G43583,
AT3G43610, AT3G44050, AT3G44140, AT3G44190, AT3G44280, AT3G44400, AT3G44428, AT3G44430, AT3G44704, AT3G44798, AT3G44800, AT3G44850, AT3G44950, AT3G44970, AT3G45040, AT3G45050, AT3G45180, AT3G45310, AT3G45420, AT3G45443, AT3G45638, AT3G45660, AT3G45740, AT3G45770, AT3G45820,
AT3G45830, AT3G45880, AT3G45965, AT3G46020, AT3G46050, AT3G46070, AT3G46300, AT3G46310, AT3G46360, AT3G46430, AT3G46570, AT3G46585, AT3G46630, AT3G46750, AT3G47020, AT3G47030, AT3G47341, AT3G47800, AT3G47830, AT3G48020, AT3G48120, AT3G48237, AT3G48240, AT3G48460, AT3G48490,
AT3G48515, AT3G48550, AT3G48600, AT3G48800, AT3G48810, AT3G48880, AT3G49140, AT3G49230, AT3G49370, AT3G49400, AT3G49410, AT3G49440, AT3G49490, AT3G49640, AT3G49645, AT3G49650, AT3G49725, AT3G49796, AT3G49830, AT3G49925, AT3G49950, AT3G49990, AT3G50130, AT3G50140, AT3G50230,
AT3G50250, AT3G50270, AT3G50370, AT3G50380, AT3G50650, AT3G50651, AT3G50682, AT3G50685, AT3G50751, AT3G50790, AT3G50835, AT3G50845, AT3G50850, AT3G50860, AT3G50895, AT3G50910, AT3G50925, AT3G51130, AT3G51180, AT3G51220, AT3G51265, AT3G51270, AT3G51390, AT3G51500, AT3G51510,
AT3G51750, AT3G51980, AT3G51990, AT3G52070, AT3G52072, AT3G52105, AT3G52155, AT3G52260, AT3G52285, AT3G52390, AT3G52470, AT3G52480, AT3G52561, AT3G52610, AT3G52680, AT3G52765, AT3G52790, AT3G52860, AT3G52960, AT3G53140, AT3G53170, AT3G53430, AT3G53440, AT3G53600, AT3G53640,
AT3G53668, AT3G53670, AT3G53820, AT3G53830, AT3G53965, AT3G53970, AT3G54100, AT3G54250, AT3G54360, AT3G54363, AT3G54366, AT3G54510, AT3G54625, AT3G54630, AT3G54910, AT3G55070, AT3G55140, AT3G55350, AT3G55580, AT3G55680, AT3G55690, AT3G55760, AT3G55780, AT3G55795, AT3G55840,
AT3G55870, AT3G55920, AT3G55930, AT3G55940, AT3G56020, AT3G56120, AT3G56160, AT3G56200, AT3G56260, AT3G56270, AT3G56290, AT3G56300, AT3G56420, AT3G56470, AT3G56510, AT3G56740, AT3G56790, AT3G56810, AT3G56870, AT3G57100, AT3G57310, AT3G57340, AT3G57450, AT3G57470, AT3G57490,
AT3G57540, AT3G57570, AT3G57580, AT3G57590, AT3G57700, AT3G57780, AT3G57785, AT3G57980, AT3G58110, AT3G58140, AT3G58180, AT3G58470, AT3G58480, AT3G58630, AT3G58660, AT3G58980, AT3G59000, AT3G59052, AT3G59068, AT3G59300, AT3G59630, AT3G59640, AT3G59850, AT3G59880, AT3G59890,
AT3G59980, AT3G60200, AT3G60270, AT3G60300, AT3G60380, AT3G60410, AT3G60480, AT3G60490, AT3G60730, AT3G60750, AT3G60805, AT3G60810, AT3G60897, AT3G60960, AT3G60980, AT3G61010, AT3G61200, AT3G61260, AT3G61420, AT3G61540, AT3G61560, AT3G61715, AT3G61720, AT3G61790, AT3G61800,
AT3G61810, AT3G61825, AT3G61826, AT3G61827, AT3G61829, AT3G62000, AT3G62200, AT3G62528, AT3G62530, AT3G62620, AT3G62710, AT3G62810, AT3G62890, AT3G63020, AT3G63360, AT3G63400, AT3G63480, AT3G63510, AT3G63540, AT4G00030, AT4G00040, AT4G00160, AT4G00342, AT4G00467, AT4G00500,
AT4G00520, AT4G00585, AT4G00590, AT4G00893, AT4G00895, AT4G00905, AT4G01000, AT4G01023, AT4G01040, AT4G01200, AT4G01270, AT4G01328, AT4G01330, AT4G01400, AT4G01410, AT4G01593, AT4G01650, AT4G01700, AT4G01703, AT4G01860, AT4G01865, AT4G01870, AT4G01985, AT4G02040, AT4G02160,
AT4G02200, AT4G02250, AT4G02320, AT4G02360, AT4G02370, AT4G02420, AT4G02465, AT4G02540, AT4G02555, AT4G02650, AT4G02655, AT4G02725, AT4G02760, AT4G02820, AT4G03100, AT4G03460, AT4G03480, AT4G03565, AT4G03610, AT4G03620, AT4G03630, AT4G04221, AT4G04223, AT4G04790, AT4G04925,
AT4G05070, AT4G05090, AT4G05270, AT4G05460, AT4G05497, AT4G06534, AT4G06599, AT4G06744, AT4G07950, AT4G07965, AT4G08170, AT4G08310, AT4G08330, AT4G08455, AT4G08460, AT4G08540, AT4G08555, AT4G08580, AT4G08850, AT4G08867, AT4G09160, AT4G09340, AT4G09560, AT4G09580, AT4G09640,
AT4G09649, AT4G09830, AT4G10030, AT4G10130, AT4G10140, AT4G10270, AT4G10330, AT4G10630, AT4G10730, AT4G10740, AT4G10750, AT4G10950, AT4G11040, AT4G11177, AT4G11180, AT4G11190, AT4G11270, AT4G11450, AT4G11655, AT4G11845, AT4G11870, AT4G11876, AT4G12170, AT4G12240, AT4G12290,
AT4G12540, AT4G12600, AT4G12640, AT4G12650, AT4G12770, AT4G12820, AT4G12825, AT4G12890, AT4G13070, AT4G13110, AT4G13130, AT4G13400, AT4G13440, AT4G13500, AT4G13590, AT4G13615, AT4G13630, AT4G13720, AT4G13730, AT4G13990, AT4G14000, AT4G14090, AT4G14096, AT4G14100, AT4G14190

Family: AP2EREBP
Product: Integrase-type DNA-binding superfamily protein
GEO sample: GSM1925023
